Organism: Homo sapiens
Source: Harmonizome dataset GeneRIF Biological Term Annotations
Set type: biological term
Association: gene-biological term associations from literature-supported statements describing functions of genes
Measurement: association by literature curation

Genes (95):
CGB3 HMGB1 MYC NCBP1 KCNK12 UGT1A1 UBA3 S100A8 SSTR1 KMT2A GSTA1 PTGER1 BLM H1-0 MSH6 PTPN11 JAK2 SLC7A9 CDKN1A IFNLR1 IL15 NAE1 ST6GALNAC1 KCNK13 ITGA2B
CD3D MUC1 EBI3 LIN7C CCNT1 GSTA4 LCK TCF23 BCL2 INTS9 NEDD8 TIMELESS NHEJ1 FSHR UBA2 PIAS2 RIPK1 LHCGR IL17RA JUN KRT18 ADRB2 SUMO1 SAE1 AGER
NACA IL27 MSH2 RXRA MGAT2 S100A9 MPP7 MCL1 IL6R NR3C1 INTS11 RIPK3 SLC3A1 NCBP2 NOTCH3 CXCL8 XRCC6 IL2RB CGA UBE2M BCL6 DLG1 FLT4 IL12B OPRD1
GRM1 XRCC5 CDK9 IL12A TFDP1 CD4 NACC1 CD8A ITGAV TLR1 SSTR5 TLR2 E2F1 CXCR4 ITGB3 CLU B4GALT1 TSLP FOS PPM1G

Set: heterodimeric
